GO0006527 arginine catabolic process
Homo sapiens, miEAA, miRWalk GO mature

microRNAs (18):
- hsa-miR-34a-5p
- hsa-miR-26a-5p
- hsa-miR-30b-5p
- hsa-miR-18a-3p
- hsa-miR-24-3p
- hsa-miR-335-5p
- hsa-miR-375-3p
- hsa-miR-100-5p
- hsa-miR-18a-5p
- hsa-miR-1-3p
- hsa-miR-155-5p
- hsa-miR-210-3p
- hsa-miR-221-3p
- hsa-miR-7-5p
- hsa-miR-21-5p
- hsa-miR-93-5p
- hsa-miR-92a-3p
- hsa-miR-30a-5p
